Organism: Mus musculus
Source: UniBind robust binding sites (part 3 of 4)
Method: ChIP-seq peaks with a well-placed motif match, within 1000 bases of a transcription start site; from most of the collection's experiments

Genes with a site, most supported first, continued:
Timeless, Stat2, Cs, Gm17201, Rpl41, Ikzf4, Rab5b, Dgka, ENSMUSG00000081208, Limk2, Osbp2, Mtmr3, Nf2, Mrps24, Ykt6, Zmiz2, ENSMUSG00000086839, Purb, Ccm2, Gm24000, Ccdc201, Igfbp3, Fbxo48, Eldr, C1d,
Meis1, Spred2, Gm12034, Gm12037, Ugp2, Gm12043, Xpo1, ENSMUSG00000032985, Pnpt1, Rps27a, Clhc1, Rtn4, Sptbn1, Acyp2, Asb3, Erlec1, Spdl1, Rars1, Pwwp2a, Trim41, Trim7, Mgat1, Hnrnph1, Zfp354a, Clk4,
Msantd5l, Rmnd5b, Cdkl3, Leap2, P4ha2, Cdc42se2, Gm2a, Faxdc2, Zfp39, ENSMUSG00000086063, Guk1, Snap47, Jmjd4, Nt5m, Llgl1, Rpl26, Pfas, Aurkb, Snord118, Vamp2, Kcnab3, Kdm6bos, Fxr2, Polr2a, Tmem102,
Plscr3, Ybx2, Phf23, Pelp1, Mink1, Haspin, Aspa, Serpinf2, Slc43a2, Pitpna, Vps53, Tlcd3a, Abr, Cpd, Blmh, Abhd15, Spag5, Poldip2, Vma12, Rab11fip4os2, ENSMUSG00000084969, Zfp207, Myo1d, Ccl2, Gm38577,
Lig3, Gm11423, Rasl10b, Lhx1, Med13, ENSMUSG00000098943, ENSMUSG00000105025, Mtmr4, Mmd, Ankrd40cl, Lrrc59, Col1a1, Gm11513, Itga3, Fam117a, Gm11521, ENSMUSG00000085586, ENSMUSG00000093004, Snora21, Rpl23, Fbxl20, Cdk12, Msl1, Krtap16-1, Cnp,
Dhx58, Atp6v0a1, Retreg3, Tubg1, Cntnap1, Ccr10, Ezh1, Wnk4, Rpl27, Ifi35, ENSMUSG00000065767, Mpp2, Tmem101, Lsm12, C1ql1, Plekhm1, Gm22000, Mrc2, Cyb561, Gm9910, Taco1, ENSMUSG00000085255, Map3k3, Ddx42, Ccdc47,
Ftsj3, Psmc5, Tcam1, Ern1, Tex2, Kcnj2, Sstr2, Cdc42ep4, Trim47, Sphk1, Sphkos, Snhg16, Snord1c, Sec14l1, Syngr2, Gm20708, Cbx2, Rptoros, Chmp6, Baiap2, Gm11767, Aatk, Hgs, Arl16, Mrpl12,
Alyref, Anapc11, Pycr1, Dcxr, Gm11773, Wdr45b, Rab40b, Pfn4, Fam228b, Gm48633, Rhob, Pum2, E2f6, Slc66a3, Pdia6, Gm47705, Gm31508, Sntg2, Dld, Prkar2b, Gm18939, ENSMUSG00000064489, ENSMUSG00000064663, Cfl2, ENSMUSG00000113209,
Psma6, Klhl28, Togaram1, Rps29, ENSMUSG00000099021, ENSMUSG00000105788, ENSMUSG00000106279, 5830428M24Rik, Jkamp, Snapc1, Ppp2r5e, Plek2, Rdh11, Dcaf4, Dlst, Nek9, Fos, Irf2bpl, Ahsa1, ENSMUSG00000106561, Adck1, Gm5655, Kcnk10, Zc3h14, Btbd7,
Otub2, Vrk1, Ccdc85c, Hhipl1, ENSMUSG00000097847, Gm47980, ENSMUSG00000098709, Gm19605, Wdr20, Gm26912, Tecpr2, Cinp, Tnfaip2, Tmem179, Cdca4, Brf1, 9230104M06Rik, Mta1, Ncapg2, D430020J02Rik, Cdca7l, Sp8, Zmynd11, Mtr, Rala,
ENSMUSG00000113528, Yae1d1, Gm48778, Epdr1, Sfrp4, Elmo1, Zscan12, ENSMUSG00000082396, H3c10, H2ac14-ps, ENSMUSG00000105238, H2bc14, H1f5, C230035I16Rik, H3c6, H2bc8, H2ac8, ENSMUSG00000104771, H4c4, H4c2, ENSMUSG00000075029, Slc17a4, Gmnn, BC005537, Aldh5a1,
ENSMUSG00000086448, Mrs2, Cdkal1, Bphl, Tubb2a, Prpf4b, ENSMUSG00000113170, Rpp40, Gm48746, Nrn1, Bloc1s5, Gm47400, Slc35b3, ENSMUSG00000096932, Gm47061, Ranbp9, Tpmt, Kdm1b, Dek, ENSMUSG00000114681, Id4, A330033J07Rik, Ptpdc1, Card19, Fgd3,
Bicd2, Auh, Cltb, Uimc1, Fgfr4, Lman2, Rgs14, Pdlim7, Ddx41, ENSMUSG00000114633, Tmed9, Ddx46, B230219D22Rik, Hnrnpa0, Ubqln1, 4930455J16Rik, Gm47947, Naa35, ENSMUSG00000113257, Gm47603, Gm47585, Zfp367, Gm47513, Cdc14b, 1810034E14Rik,
Gm47123, Gm49230, Rsl1, Zfp458, ENSMUSG00000113909, Cep72, Slc9a3, Lrrc14b, Gm47467, Gm46430, Arsk, Skic3, ENSMUSG00000089940, Tmem167, Xrcc4, Atg10, Ssbp2, Zcchc9, Msh3, Dhfr, Zfyve16, Serinc5, Tent2, ENSMUSG00000114056, Ap3b1,
Gm9776, Wdr41, Zbed3, F2r, Gcnt4, Tmem171, ENSMUSG00000114689, Map1b, Gm26559, Gtf2h2, Ocln, ENSMUSG00000042590, Kif2a, 3830408C21Rik, Depdc1b, ENSMUSG00000090358, Pde4d, Mir1904, Map3k1, Il6st, Snx18, Arl15, Ndufs4, Mocs2, Gm10734,
Flnb, Top2b, Gm48163, Ube2e1, Gm21738, Sec24c, Zswim8, Rps24, Gm32307, Arf4, ENSMUSG00000090861, Wnt5a, Cacna1d, Dcp1a, Prkcd, Nisch, Dph3, Ogdhl, Gch1, Wdhd1, Socs4, Gm49150, Fbxo34, Gm37194, Rnase4,
Ang, Supt16, ENSMUSG00000097533, Chd8, Mettl3, Oxa1l, Mrpl52, Lrp10, ENSMUSG00000115767, Prmt5, Haus4, Ajuba, 4931414P19Rik, Homez, Tgm1, Pspc1, Gm8971, Ska3, Mrpl57, Fgf9, Cab39l, Setdb2, Mipep, Mipepos, ENSMUSG00000102151,
Fam124a, Pinx1, Sox7, Zfp395, Gm48449, Ccdc25, Ephx2, Chrna2, Ptk2b, ENSMUSG00000057913, Dpysl2, Gm5464, Bmp1, Nudt18, Mlnr-ps, Lrch1, Tpt1, Gm4285, Pibf1, Dis3, Klf5, Gm41231, Tbc1d4, Uchl3, Gpc6,
Ubac2, ENSMUSG00000102112, Tm9sf2, ENSMUSG00000085615, Oxct1, ENSMUSG00000087221, Rpl37, Dab2, Gdnf, Cplane1, Basp1, Gm5468, Myo10, Otulinl, Cmbl, Rpl30, ENSMUSG00000115685, Stk3, Gm49097, Lrp12, Eny2, Nudcd1, Eif3h, Gm9920, Gm16006,
Ntaq1, Rnf139, Gm49356, Ndufb9, Tatdn1, Phf20l1, Slc45a4, 4933427E11Rik, Jrk, Ly6d, Mafa, Pycr3, Zfp707, ENSMUSG00000116120, Sack1h, Iqank1, BC024139, Oplah, Ppp1r16a, Zfp251, Commd5, Rpl8, ENSMUSG00000116413, Apol7a, Cimip4,
Gm49481, ENSMUSG00000084864, Pdxp, Eif3l, Micall1, Polr2f, 1700088E04Rik, Tmem184b, Csnk1e, Kcnj4, Rpl3, ENSMUSG00000105167, Rps19bp1, Mrtfa, 4930483J18Rik, Septin3, ENSMUSG00000098901, ENSMUSG00000116219, ENSMUSG00000098867, ENSMUSG00000118516, Cyp2d38-ps, Gm20324, Rrp7a, Ttll1, Mcat,
Tspo, Samm50, Fbln1, Atxn10, Mirlet7c-2, Cdpf1, Ttc38, ENSMUSG00000093394, Trabd, 1810021B22Rik, Ppp6r2, Gxylt1, ENSMUSG00000095169, Gm38144, Rapgef3, Troap, Gm34284, Tmbim6, ENSMUSG00000077443, Larp4, ENSMUSG00000100084, Dazap2, ENSMUSG00000097093, Tamalin, A330009N23Rik,
Mir1941, Spryd3, Rarg, Espl1, Gm49479, Pfdn5, Pcbp2, Map3k12, Calcoco1, Hoxc13, Adcy9, Glis2, Dnaja3, Ppl, ENSMUSG00000093897, Zc3h7a, Mir1945, Ercc4, Mir193b, Ntan1, ENSMUSG00000099314, Abcc1, Ube2v2, Mzt2, Cebpd,
Pkp2, Dnm1l, Fgd4, Mapk1, Klhl22, ENSMUSG00000087556, Gnb1l, Rtl10, Cdc45, Ufd1, Abcf3, Gm15760, Chrd, Ephb3, Bcl6, Gm37419, P3h2, Cpn2, Tmem44, Fam43a, Ncbp2, Ncbp2as2, Nrros, Lrch3, Snx4,
Zfp148, Ccdc14, Iqcb1, Eaf2, Golgb1, Gm49599, Cox17, ENSMUSG00000095464, Timmdc1, Atp6v1a, Spice1, Ccdc80, Bbx, Trmt10c, Tfg, Cggbp1, Mir99ahg, Hemk2, Ltn1, Rwdd2b, Bach1, Gm49704, Eva1c, Il10rb, Atp5po,
ENSMUSG00000087190, Mrps6, Slc5a3, Gm49711, Gm49961, Sim2, Psmg1, Prdm15, B230307C23Rik, ENSMUSG00000097874, Tfb1m, 1700102H20Rik, Dynlt1f, Rnaset2b, Gm49721, Sft2d1, 4930506C21Rik, Gm49987, Pde10a, Prkn, Pacrg, Gm24794, Rgmb, Zfp983, ENSMUSG00000117070,
Zfp40, 6330415G19Rik, Tnfrsf12a, Pkmyt1, Ccnf, Pkd1, Tsc2, Nthl1, Unkl, Antkmt, Mettl26, Pigq, Rab11fip3, Fam234a, Neurl1b, Bak1, Lemd2, ENSMUSG00000116884, Smim29, Rps10, ENSMUSG00000087387, Gm49804, Bltp3a, Taf11, Gm49801,
Zfp523, ENSMUSG00000117171, Fance, Mapk14, Gm49864, Srsf3, Gm16196, Gm26885, Rnf8, ENSMUSG00000098374, ENSMUSG00000117376, Wiz, Cyp4f41-ps, Zfp472, Zfp81, Daxx, BC051226, B3galt4, Slc39a7, Rxrb, Gm20427, Gm20547, Lsm2, ENSMUSG00000073415, Ddah2,
Abhd16a, H2-Q10, Vars2, Ppp1r18, Mir1894, Trim39, Zfp57, Tnfrsf21, Enpp4, Mrpl14, Tmem63b, Mrps18a, Lrrc73, Dlk2, AI661453, Cimip3, Nfya, Oard1, Hdgfl2, Fem1a, Plin3, Micos13, Dus3l, Man2a1, Twsg1,
Ndufv2, Mtcl1, Gm49937, Rab12, Arhgap28, Crim1, ENSMUSG00000117648, Fez2, Heatr5b, Gpatch11, Gm37555, Gm49985, Arhgef33, Gm10190, Thumpd2, Pkdcc, Ppm1b, 1110020A21Rik, Srbd1, Pigf, Cript, ENSMUSG00000117414, Mkx, ENSMUSG00000117356, Colec12,
Rock1, Abhd3, 4930563E18Rik, Mib1, Gata6, Garem1, Asxl3, Tpgs2, AW554918, Lims2, Iws1, Proc, Gm10548, Cystm1, Gm26672, Gm23205, Yipf5, Rbm27, Gm4013, Trim36, ENSMUSG00000103616, Fem1c, Ap3s1, Atg12, Gm27026,
Lox, Snx24, Gramd2b, Prrc1, Isoc1, Smim3, Rps14, Hmgxb3, ENSMUSG00000093026, Mir378a, Pcyox1l, Ablim3, Piezo2, Malt1, Mbd2, Gm26014, ENSMUSG00000117888, Ndufv1, Aip, Tmem134, A930001C03Rik, Ccs, Ccdc87, Yif1a, Klc2,
ENSMUSG00000117710, Pacs1, Sart1, ENSMUSG00000117959, Drap1, AI837181, Efemp2, Malat1, Gm37376, Stip1, Rtn3, 9830166K06Rik, Hnrnpul2, Ttc9c, B3gat3, Incenp, ENSMUSG00000118100, Gm50324, Fen1, Tmem258, Myrf, Syt7, Lrrc10b, Sdhaf2, Cpsf7,
Vps37c, Tmem132a, Osbp, Gna14, D930032P07Rik, Cdc37l1, Gm50373, ENSMUSG00000118168, Rnls, Mir107, Ffar4, Sorbs1, Ccnj, Zfyve27, R3hcc1l, Kazald1, Btrc, ENSMUSG00000114673, Npm3, Gm15491, Actr1a, Trim8, Neurl1a, Sfr1, 1700054A03Rik,
Smndc1, ENSMUSG00000117768, Smc3, Gm50402, Gpam, Tcf7l2, Casp7, Ablim1, Eno4, Pdzd8, Suv39h2, Frmd4a, Proser2, ENSMUSG00000087485, Celf2, Kin, Acbd5, Yme1l1, Mastl, Psd4, Ndor1, Tmem203, Anapc2, Ssna1, Dpp7,
Edf1, Bmyc, Ubac1, Egfl7, Gm20532, Agpat2, Dipk1b, Mrps2, Ralgds, Dync2i2, Zer1, Fnbp1, Exosc2, Abl1, Pomt1, ENSMUSG00000086216, Uck1, St6galnac4, St6galnac6, Hspa5, AI182371, Cntrl, Dennd1a, ENSMUSG00000085201, Rpl35,
Arpc5l, Golga1, Scai, Acvr2a, Stam2, Arl6ip6, Prpf40a, Ccdc148, Tank, ENSMUSG00000109667, Bbs5, Ssb, Wipf1, Hoxd11, Hoxd10, Gm13670, Sestd1, Zfp385b, Cwc22, Gm24461, Nckap1, Itgav, Timm10, Ddb2, 2810002D19Rik,
Trim44, Cd44, Caprin1, Gm24644, Eif3m, Dnajc24, ENSMUSG00000074981, Kif18a, Fmn1, Spred1, Bub1b, Pak6, Rpusd2, Vps18, Gm28042, ENSMUSG00000087458, Jmjd7, Haus2, Lrrc57, Stard9, Cdan1, Serinc4, Eif3j1, ENSMUSG00000104603, B2m,
ENSMUSG00000081219, Myef2, Dut, Usp8, Fahd2a, Stk35, Mrps26, 4930473A02Rik, Ddrgk1, Atrn, ENSMUSG00000085566, Cenpb, Pank2, Rnf24, Cds2, Crls1, Gm14104, Tmx4, Jag1, Kif16bos, Rrbp1, Kiz, Gzf1, Napb, Gins1,
Trib3, Ttll9, Acss2, Gss, ENSMUSG00000085010, Edem2, Uqcc1, Ergic3, 6430550D23Rik, Nfs1, Romo1, Ndrg3, Rbl1, Rpn2, Mroh8, Lbp, Gm23925, Mafb, Gm11454, Ttpal, Pkig, Dbndd2, Pcif1, Stau1, B4galt5,
Cebpb, Atp9a, Gm20490, Zbp1, Prelid3b, Rps21, Mir3091, Ppdpf, Srms, Prpf6, Pcmtd2, Mrps28, Ralyl, ENSMUSG00000102215, A930001A20Rik, Cyp7b1, Armc1, Mtfr1, Hltf, Tnik, Prkci, Zmat3, ENSMUSG00000077559, Dcun1d1, ENSMUSG00000085655,
Intu, Mfsd8, Gm2011, Ndufc1, Rfxap, Spart, Selenot, Gmps, Rsrc1, Gfm1, Trim59, Pdgfc, Rbm46, Tlr2, Fbxw7, Mrpl24, Lmna, Mex3a, Arhgef2, ENSMUSG00000093390, Rit1, Krtcap2, Trim46, Slc50a1, Gm22642,
ENSMUSG00000086389, Adam15, Pygo2, Pbxip1, Adar, Tpm3, Crtc2, Ints3, Ilf2, Chtop, S100a3, Gm15264, Psmb4, Pip5k1a, Ensa, Mcl1, Adamtsl4, Mrps21, C920021L13Rik, H2ac21, H2ac20, Gm15444, ENSMUSG00000106431, H4c14, Gm38227,
Gm42743, Gm20628, H2bc18, ENSMUSG00000087610, Lix1l, Gphr, Gja5, Pde4dip, Gm43189, Vangl1, ENSMUSG00000089916, Magi3, Gm24223, Mov10, Wdr77, Atp5pb, Gm42890, Gstm5, 4933431E20Rik, Atxn7l2, Cfap276, Elapor1, Tmem167b, Clcc1, A730020M07Rik,
Gm43569, Arsj, Tifa, Enpep, Egf, Etnppl, Lef1, Lef1os1, Ints12, Gstcd, Tet2, Gm42567, Cxxc4, Nfkb1, 4930579F01Rik, 0610031O16Rik, Gm16559, Tspan5, Pdlim5, Gm15540, Ssx2ip, Gm42647, Usp33, St6galnac3, ENSMUSG00000099186,
Tmem68, Tgs1, Cyp7a1, Rab2a, Chd7, ENSMUSG00000085558, Virma, Gm11844, ENSMUSG00000086071, Ttpa, Coq3, Faxc, Ufl1, Casp8ap2, Rragd, Pm20d2, Rars2, Orc3, Bag1, Chmp5, Vcp, Arhgef39, Gba2, Rgp1, ENSMUSG00000085351,
Clta, Rnf38, Fbxo10, Alg2, Sec61b, Rnf20, Smc2, Smc2os, Pakap, Lpar1, Prpf4, Cdc26, Wdr31, Whrn, Tnc, Trim32, Ptprd, Rraga, Acer2, Mtap, Cdkn2a, Plaa, Ift74, Alg6, Ror1,
Pde4b, C8a, Ndc1, Orc1, Prpf38a, Nrdc, Mob3c, Faah, ENSMUSG00000028700, Ccdc163, Mmachc, Tesk2, Urod, Rps8, Gm26330, Snord55, St3gal3, Hyi, Frg2f1, Foxo6, Foxo6os, Nfyc, Mycl, Trit1, Dnali1,
Mrps15, Map7d1, Adprs, 5730409E04Rik, Phc2, Azin2, Txlna, Nkain1, Pum1, ENSMUSG00000077323, Gm28872, Trnau1ap, Phactr4, Rpa2, Wdtc1, Slc9a1, Mir5122, Crybg2, Ubxn11, Pdik1l, Srrm1, Rcan3, ENSMUSG00000059291, Luzp1, Kdm1a,
Rap1gap, Ubr4, Aldh4a1, Crocc, ENSMUSG00000048406, Gm13059, Gm22039, Mfn2, Mad2l2, Fbxo6, Pgd, Ube4b, Rbp7, Errfi1, 1700045H11Rik, Park7, Zbtb48, Dffb, Cep104, Arhgef16, Fndc10, Ssu72, Vwa1, Aurkaip1, Dvl1,
AW011738, Plekhn1, Fam133b, Gm43017, Pex1, Rbm48, Gatad1, Fzd1, Tmem243, Dmtf1, Sema3e, ENSMUSG00000086769, Cdk5, Lmbr1, ENSMUSG00000097561, Garem2, 3110082J24Rik, Cenpa, Khk, Yes1, Depdc5, Uvssa, Fam53a, ENSMUSG00000097271, Poln,
Haus3, Acox3, Grpel1, 2210406O10Rik, Bloc1s4, Gm43701, Rab28, Tapt1, Gm42984, Med28, ENSMUSG00000029089, Adgra3, Gm42460, Zcchc4, Rell1, 5830416I19Rik, Klf3, ENSMUSG00000106205, Ugdh, Pds5a, Uchl1, Uchl1os, Fryl, Ociad1, Ociad2,
Sgcb, Gm43799, Usp46, Lnx1, ENSMUSG00000085657, ENSMUSG00000107061, Clock, Gm7467, Cep135, Cenpc1, ENSMUSG00000106282, Ythdc1, Utp3, Adamts3, Afm, Cxcl9, Fam47e, Sowahb, ENSMUSG00000045238, Gm17092, Abraxas1, Gm43514, Klhl8, Gbp8, Gbp4,
Gbp10, Gm43302, Gbp6, Zfp326, ENSMUSG00000099061, Gm29464, Pigg, Gm43081, Dgkq, A430073D23Rik, Pgam5, Ddx51, Noc4l, Tfip11, Crybb3, Selplg, Myo1h, Kctd10, Ube3b, Git2, Coq5, Pxn, Prkab1, Taok3, Fbxo21,
ENSMUSG00000088085, Gm43274, ENSMUSG00000085708, Tbx3os1, Ddx54, Rita1, Hectd4, Pheta1, ENSMUSG00000104719, Ppp1cc, Vps29, Rad9b, A930024E05Rik, Gm43409, Psmd9, Cfap251, Gm49027, Vps37b, ENSMUSG00000106261, Gm43661, Snrnp35, Ncor2, Scarb1, Slc15a4, Gm43474,
Sfswap, ENSMUSG00000104873, Mmp17, Mrps17, Nipsnap2, Fzd9, Ssc4d, Mir8116, Gm43012, Agfg2, Spacdr, Zcwpw1, Fam20c, Pdgfa, Gm42424, Chst12, Gna12, Sdk1, Fbxl18, ENSMUSG00000090981, Ints15, Gm42501, Gm42504, Daglb, Rac1,
Cyth3, Bhlha15, Smurf1, Pdap1, Bud31, Slc7a1, ENSMUSG00000106899, B3glct, N4bp2l1, Gm43129, Pon1, Pon2, Gm8428, Coxfa4, Tmem168, ENSMUSG00000098525, Cped1, Wasl, Rbm28, Tnpo3, Tspan33, Chchd3, Gm13860, Cald1, Zc3hav1l,
Tbxas1, Hipk2, 8030453O22Rik, Braf, Zfp398, Zfp956, AI854703, Gsdme, Osbpl3, Cycs, 5430402O13Rik, Hoxa1, Hotairm1, ENSMUSG00000098537, Hoxa4, Mir196b, 9130019P16Rik, Wipf3, Mindy4, Avl9, Lancl2, Abcg2, Fam13a, Gm25260, Chmp3,
ENSMUSG00000107406, Mrpl35, 0610030E20Rik, Vamp5, Capg, Gm20536, ENSMUSG00000072999, Tcf7l1, Kcmf1, Gm15864, Mrpl53, ENSMUSG00000087578, Rtkn, Mir6374, B230319C09Rik, Dguok, Nagk, Gm44127, Exoc6b, Cct7, Pradc1, Alms1, Nat8f4, Tprkb, Nat8f1,
Pcyox1, Tia1, Gm28719, Snrnp27, Aak1, 2610306M01Rik, Hmces, Gm26636, Ruvbl1, Sec61a1, Gm44430, Mcm2, Gm44117, Slc25a26, Tmf1, Foxp1, Shq1, Pdzrn3, Trnt1, Sumf1, Itpr1, Lmcd1, Thumpd3, Gm43868, Creld1,
Tamm41, Pparg, Mkrn2, Zfp637, Zfp248, Wnt5b, Fbxl14, Il17ra, Pex5, Clstn3, Cdca3, Usp5, Zfp384, Itfg2, 2310001H17Rik, Gm44013, Recql, Golt1b, C2cd5, Bcat1, Fgfr1op2, Ints13, Stk38l, Tfpt, Prpf31,
Zscan18, Zscan22, Zfp446, Slc27a5, Zbtb45, Chmp2a, Lig1, Zswim9, Sult2a8, Bicra, Slc1a5, Strn4, Fkrp, Ppp5c, Dmwd, Mir3100, ENSMUSG00000108854, Ercc2, Gemin7, Irgq, Gm53033, Arhgef1, Pafah1b3, Cyp2b10, Gm4290,
Cyp2f2, Itpkc, ENSMUSG00000084974, Ltbp4, Sptbn4, Sertad3, Zfp607b, Zfp59, Plekhg2, Gm44710, Fam98c, ENSMUSG00000099098, Zfp790, Zfp420, Zfp146, Gm5113, Hamp, Fxyd1, Gramd1a, Uba2, Gpi1, Cebpg, ENSMUSG00000108333, 1600014C10Rik, Zfp619,
Gm44992, Gm44816, Zfp819, Gm7238, Josd2, Kcnc3, ENSMUSG00000109491, Ap2a1, Irf3, Scaf1, Dhdh, Grwd1, ENSMUSG00000110020, Tmem143, Syngr4, Saal1, Csrp3, Nav2, Nipa2, ENSMUSG00000087178, Mtmr10, Gm45212, Tjp1, Synm, Gm45102,
Pgpep1l, Gm36011, Gm44738, Mfge8, Ap3s2, ENSMUSG00000097699, Prc1, Furin, Wdr73, Gm44899, Gm44967, Pde8a, Ramac, Mex3b, ENSMUSG00000097016, ENSMUSG00000109341, Arnt2, 2610206C17Rik, Dlg2, Pcf11, Alg8, Myo7a, Capn5, ENSMUSG00000097749, Thap12,
ENSMUSG00000086477, ENSMUSG00000097974, Pold3, Rab6a, Gm44545, Art5, Trim30d, Trim3, Mrpl17, Dennd2b, Dennd5a, Gm23100, Zbed5-ps, Tead1, ENSMUSG00000085945, Calca, Snord14a, Rps13, Gm44777, Arl6ip1, Tmc7, Acsm1, Thumpd1, Dctn5, Palb2,
Kdm8, Rabep2, Eif3c, Gm25579, Gm57854, Cd2bp2, Zfp747l1, Zfp688, Fbrs, Rnf40, Cfap119, Fbxl19, Setd1a, Hsd3b7, Zfp668, Zfp646, ENSMUSG00000108614, Acadsb, Ikzf5, Fuom, Cyp2e1, Urah, Sirt3, Psmd13, Pgghg,
Ifitm2, Gm45717, Hras, Lrrc56, Rassf7, Cd151, Gm10575, Kcnq1ot1, Slc67a1, Dhcr7, Rps23rg1, Fcor, Gm39121, Snapc2, Efnb2, ENSMUSG00000040467, Gm32540, Ankrd10, Mir7238, Tubgcp3, 4931415C17Rik, Mcf2l, Upf3a, Arhgef10, 2610005L07Rik,
Thsd1, Slc25a15, 1810012K16Rik, ENSMUSG00000097042, Ikbkb, Gins4, Ido1, Htra4, Ash2l, Zfp703, Adgra2, Brf2, Snord13, Pofut3, Wrn, Ppp2cb, ENSMUSG00000097442, Rbpms, Saraf, Prag1, Gm35520, Vps37a, Cnot7, Frg1, F11,
Snx25, Gm15634, Cenpu, ENSMUSG00000100706, Vegfc, Fbxo8, Cep44, Sh3rf1, Cbr4, Psd3, Ints10, Tssk6, Nr2c2ap, Klhl26, Gm45546, Gm3336, Kcnn1, Ocel1, Arhgap10, ENSMUSG00000097882, Rnf150, Elmod2, Dnajb1, Gipc1, Rfx1,
C330011M18Rik, Zswim4, Rad23a, Fbxw9, A230103J11Rik, Zfp791, Neto2, Mir8109, ENSMUSG00000074178, N4bp1, ENSMUSG00000098434, Brd7, Chd9, Nup93, Herpud1, Csnk2a2, Cnot1, 4930513N10Rik, Nae1, Ca7, Ces2c, Ces2g, Cbfb, Phaf1, Ctcf,
Pard6a, Acd, Gfod2, Nfatc3, Slc7a6, Ddx19a, Wdr59, Znrf1, Bcar1, Cfdp1, Wwox, Maf, Cmc2, Cenpn, Gan, Cmip, Plcg2, Necab2, Atp2c2, Gm45747, Cotl1, Usp10, ENSMUSG00000092329, ENSMUSG00000080549, Zcchc14,
Vps9d1, Zfp276, Def8, Nup133, Gm45890, Gm26397, Gm32856, Gucy1a2, Birc3, Mtmr2, Fam76b, Zfp266, Fbxl12, Ubl5, Pin1, Shfl, ENSMUSG00000097439, Qtrt1, Gm16853, Mir199a-1, Spc24, ENSMUSG00000111856, Pigyl, Eepd1, Nfrkb,
ENSMUSG00000111771, Srpra, Foxred1, Stt3a, Gm26787, Ei24, Dpagt1, Rps25, Trappc4, Gm47204, A830035O19Rik, Cadm1, Zbtb16, Ncam1, Pih1d2, Nkapd1, Arhgap20, Exph5, Skic8, Fbxo22, Sin3a, Cox5a, Cplx3, Cyp1a2, Edc3,
ENSMUSG00000111232, Mtfmt, Snx1, Herc1, Rps27l, Mir3109, Gnb5, ENSMUSG00000111348, Gm23609, ENSMUSG00000111335, Gsta1, Gsta13, Slc17a5, Sh3bgrl2, Ttk, Me1, A330041J22Rik, Cep162, Plscr1, Tfdp2, Pxylp1, Copb2, ENSMUSG00000051074, Cep70, Pccb,
Cep63, Anapc13, Ryk, Nphp3, Gm33054, Gm37563, Wdr82, Cish, Tusc2, Rbm6, Mst1r, Uba7, Gmppb, Rhoa, Tcta, Shisa5, Ccdc51, Tma7, Gm35715, Mlh1, Epm2aip1, Pdcd6ip, Cmtm8, Tgfbr2, Azi2,
Ctdspl, Gm2415, Myrip, 5830454E08Rik, Ctnnb1, Ss18l2, Ano10, Cdcp1, Sacm1l, Flicr, Ppp1r3f, Ccdc22, Gm36995, Slc35a2, Suv39h1, Kdm6a, Gm14636, Ndufb11, Rbm10, Araf, Elk1, Slc25a5, C1galt1c1, Stag2, Apln,
Bcorl1, Zfp280c, Slc25a14, Hprt1, Slc9a6, Fmr1, ENSMUSG00000098736, Cetn2, Nsdhl, Irak1, Mir718, Mir5132, Emd, Rpl10, ENSMUSG00000082244, Prrg1, Pola1, Fam90a1b, Apoo, Eda2r, Pja1, Zmym3, Rlim, Abcb7, Atrx,
Diaph2, Cstf2, Trmt2b, Dnaaf6, Nup62cl, Tsc22d3, Irs4, ENSMUSG00000086426, Tmem164, Vcf2, Tsr2, Huwe1, Ribc1, Smc1a, Prdx4, Sms, Pdha1, Rai2, Ctps2, Fancb, Mospd2, Rab9, Gm1720, Uty, ENSMUSG00000102706,
Cops5, Eya1, Pkhd1, Sdhaf4, ENSMUSG00000102495, Gm37591, Dst, Bend6, ENSMUSG00000101223, Smim39, Sema4c, ENSMUSG00000087589, ENSMUSG00000095944, Inpp4a, ENSMUSG00000102231, Mir6349, Cnot11, Gm16894, Gm37347, AI597479, Nck2, Poglut2, Bivm, Slc39a10, Tmeff2,
Gls, Akap19, Osgepl1, Ankrd44, Mob4, Satb2, Maip1, Tyw5, Aox3, Orc2, Gm15834, Cflar, Stradb, Trak2, Wdr12, Abi2, Pard3bos3, Eef1b2, Ndufs1, ENSMUSG00000098850, Kansl1l, Acadl, Ikzf2, Bard1, Mreg,
ENSMUSG00000094655, ENSMUSG00000094050, Rpl37a, Aamp, Mir375, Gm28294, Speg, Obsl1, Sgpp2, Mff, ENSMUSG00000097564, Slc16a14, Mir8096, 9930111H07Rik, Cops7b, Ugt1a5, Gm28723, Cops8, Mlph, Gm28199, Scly, Twist2, Gpc1, Stk25, Gm28536,
St8sia4, Relch, Pign, Zcchc2, Gm7160, Bcl2, Vps4b, Clasp1, Rnu4atac, ENSMUSG00000107722, Gli2, Inhbb, Ptpn4, ENSMUSG00000101386, Ccdc93, Gpr39, Zranb3, R3hdm1, Mcm6, Cxcr4, C4bp, Yod1, Gm28856, Mapkapk2, ENSMUSG00000102055,
Pm20d1, Dstyk, Etnk2, Gm37368, Atp2b4, Gm1627, Gm38140, Kdm5b, Gm26642, Shisa4, Ipo9, Csrp1, Phlda3, Pkp1, Gm37759, Kif21b, Gm15850, Inava, Gm37799, ENSMUSG00000097113, Gm37101, Glrx2, ENSMUSG00000077516, Gm9687, Ptgs2os2,
Hmcn1, Swt1, Trmt1l, Rnf2, ENSMUSG00000103238, Edem3, 2810414N06Rik, Tsen15, Smg7, Gm9530, BC034090, Cep350, ENSMUSG00000102833, Fam20b, ENSMUSG00000046057, Angptl1, Gm28693, Gm36975, Gm37729, Gm22357, Gm22489, 2810442N19Rik, Gm16548, Ccdc181, Gm32391,
Tiprl, Mpc2, Dcaf6, Mpzl1, Gm7626, Tada1, Rxrg, Ddr2, Uhmk1, 4930500M09Rik, Fcgr2b, Cfap126, Tomm40l, Apoa2, Ndufs2, Adamts4, B4galt3, Arhgap30, Cd244a, Pex19, Pigm, Slamf8, Grem2, Exo1, Sdccag8,
Cep170, Cdc42bpa, ENSMUSG00000104520, Itpkb, ENSMUSG00000055676, Stum, Lin9, H3f3a, H3f3aos, ENSMUSG00000081214, Fbxo28, Capn2, Aida, Brox, Gm37986, Dusp10, 1700056E22Rik, Hlx, Mtarc1, Mtarc2, Bpnt1, Gm37272, Gm26169, Esrrg, Kctd3,
Cenpf, Gm28172, Rps6kc1, Tatdn3, Nsl1, Batf3, Atf3, Gm10516, Gm37055, Sertad4, Gm38036, Mir29c, ENSMUSG00000082123, Esr1, Mtrf1l, Gm21321, Pcmt1, Katna1, Ginm1, B430219N15Rik, Gm30906, Ust, Gm48728, Stxbp5, ENSMUSG00000112146,
Shprh, Rpl17-ps11, B230208H11Rik, Fuca2, Hivep2, Adgrg6, ENSMUSG00000111888, Reps1, Perp, Map7, Myb, Aldh8a1, Slc2a12, ENSMUSG00000112397, Eya4, ENSMUSG00000080486, Med23, Mir6905, Echdc1, ENSMUSG00000110830, Hey2, Nkain2, Gm48045, Calhm5, Nt5dc1,
Tube1, Fam229b, Fyn, Traf3ip2, Wasf1, Cdc40, Zbtb24, Ccdc162, Afg1l, Snx3, Sobp, 9030612E09Rik, Mtres1, ENSMUSG00000111377, Crybg1, ENSMUSG00000075162, Gm35028, Hace1, Dcbld1, Cep85l, Gm47641, Tbc1d32, Gja1, ENSMUSG00000112175, Serinc1,
Ccdc138, Sh3rf3, ENSMUSG00000055958, Pla2g12b, Chst3, Vsir, Adamts14, Pald1, Kifbp, ENSMUSG00000105203, Herc4, ENSMUSG00000045391, Cdk1, Ank3, Cisd1, Gucd1, Mmp11, Prmt2, Dip2a, Ftcd, Pcbp3, Itgb2, Icosl, Pwp2, ENSMUSG00000112623,
Madcam1, Tpgs1, Fgf22, Fstl3, Palm, Plppr3, Kiss1r, R3hdm4, Arid3a, Tmem259, ENSMUSG00000095615, Arhgap45, Sbno2, Pwwp3a, 2310011J03Rik, Adamtsl5, Gm15124, Gm15123, Uqcr11, Tcf3, Atp8b3, Rexo1, Mob3a, Izumo4, Lmnb2,
Slc39a3, Map2k2, Zbtb7a, Cactin, Tektip1, Smim24, Gm16104, Ncln, Tle2, Gm15917, Gm10778, Zfp873, BC024063, AU041133, Gm38560, Chst11, Ckap4, Ric8b, Fhl4, Tmem263, Abtb3, Timp3, Syn3, Sycp3, Chpt1,
Arl1, Gm4925, Gas2l3, Actr6, Gm47591, Ikbip, Apaf1, ENSMUSG00000098526, ENSMUSG00000099307, Rmst, Nedd1, Cdk17, Mir1931, Mir7688, Snrpf, 4933408J17Rik, Ntn4, Usp44, Metap2, Cep83, Cep83os, Mrpl42, Gm33543, ENSMUSG00000117008, Gm34921,
Kitl, Cep290, Tmtc3, Rlig1, Alx1, Slc6a15, Myf6, Ppp1r12a, Gm48851, Bbs10, Gm28592, 4933440J02Rik, Atxn7l3b, ENSMUSG00000097185, Cnot2, Gm31593, Best3, Cpsf6, ENSMUSG00000096357, Mdm2, Rap1b, Saxo6, Dyrk2, Helb, Llph,
ENSMUSG00000112716, Msrb3, ENSMUSG00000086522, Lemd3, Wif1, ENSMUSG00000112539, Srgap1, Ppm1h, Mir8104, Ctdsp2, Marchf9, B4galnt1, Slc26a10, Gli1, R3hdm2, Nxph4, Zbtb39, Rdh16, Rdh16f2, Atp5f1b, Snord59a, ENSMUSG00000111947, Baz2a, Apon, Ankrd52,
ENSMUSG00000088393, Mir6914, Myl6, Rps26, Suox, Pym1, Tmem198b, Dnajc14, Gdf11, Tmt1b, Sfi1, Gm12735, ENSMUSG00000082658, Drg1, Pik3ip1, Gm12592, Slc35e4, Tcn2, ENSMUSG00000084170, Sec14l4, Mtfp1, Nipsnap1, Gas2l1, Ccdc117, Dbnl,
Aebp1, H2az2, Upp1, Zpbp, Cobl, Sec61g, ENSMUSG00000085091, Etaa1, ENSMUSG00000086468, Actr2, Rab1a, Aftph, Ehbp1, Rpsa-ps3, B3gnt2, Cct4, 4933427E13Rik, Mir6372, Fancl, Vrk2, ENSMUSG00000068314, Cfap36, Ccdc88a, Stc2, Bod1,
Hbq1a, Fbxw11, Gm12111, Fgf18, Wwc1, Adra1b, Ublcp1, Rack1, Cnot6, Mapk9, Mgat4b, Zfp2, Hnrnpab, Trappc2b, Ppp2ca, ENSMUSG00000093006, Tcf7, 9530068E07Rik, Kif3a, A430108G06Rik, Irf1, Carinh, Pdlim4, Lyrm7, ENSMUSG00000082180,
Sap30l, 2010001A14Rik, ENSMUSG00000089280, Zfp692, 2810021J22Rik, Zkscan17, 4933439C10Rik, Cops3, Mir6921, Srebf1, Flii, Aldh3a1, Epn2, Specc1, Pigl, Ncor1, Trpv2, Lrrc75a, Mmgt2, ENSMUSG00000086677, Pmp22, Hs3st3b1, Hs3st3a1, Elac2, Adprm,
Sco1, Usp43, ENSMUSG00000055134, Ntn1, Myh10, Arhgef15, Ctc1, 9130213A22Rik, Chd3, Cd68, Tnfsf13, 2810408A11Rik, Neurl4, Gps2, Ctdnep1, Elp5, ENSMUSG00000105100, Bacc1, Gm21988, Rnasek, Gltpd2, Gm12317, Pld2, ENSMUSG00000072768, Slc25a11,
Rnf167, Eno3, Spag7, Camta2, Kif1c, Inca1, Rpain, Nup88, Txndc17, 4933427D14Rik, Gm57849, Ggt6, Ankfy1, Ctns, Shpk, Pafah1b1, Mettl16, Mnt, Tlcd2, Ywhae, Gm16075, Liat1, Glod4, Mrm3, Nxn,
Timm22, ENSMUSG00000087398, Nsrp1, Mir423, Ssh2, Git1, Taok1, Gm10277, Phf12, Rpl23a, ENSMUSG00000065676, Ift20, Tnfaip1, Ccnq, Tmem98, Ccl12, Slfn5, Slfn4, Ccl5, Ccl3, Heatr6, ENSMUSG00000084666, Dusp14, Znhit3, Chct1,
Ppm1d, Brip1, Brip1os, Vmp1, Ptrh2, ENSMUSG00000095969, ENSMUSG00000098641, ENSMUSG00000104896, Vezf1, ENSMUSG00000018378, 4930556N13Rik, Coil, Dgke, Spag9, B230206L02Rik, Slc35b1, Gm29477, Gm37179, Ube2z, Nfe2l1, Copz2, Mir152, Sp2, Mllt6, Pcgf2,
Zpbp2, Psmd3, ENSMUSG00000085955, Smarce1, Krtap1-5, Jup, Gm12348, Fkbp10, P3h4, Klhl10, Nt5c3b, Klhl11, Kat2a, Rab5c, Stat5b, Mlx, Vps25, Coa3, Cntd1, Rundc1, Gm27029, Ptges3l, Tmem106a, LOC666331, Rdm1,
ENSMUSG00000065251, Arl4d, Dhx8, 4930417O22Rik, Hdac5, Mir8101, Hrob, Asb16, Grn, Adam11, Gjc1, 2410004I01Rik, Hexim2, Spata32, Gosr2, C130046K22Rik, Nsf, Arf2, ENSMUSG00000082706, Dcaf7, Icam2, Snord104, Gm22711, ENSMUSG00000105884, Polg2,
Smurf2, ENSMUSG00000099125, 1810010H24Rik, Pitpnc1, Apoh, Fam20a, Abca8a, Abca5, Sox9, Cog1, Mtnap1, Vcf1, Cpsf4l, Kif19a, Cd300lb, Cd300ld, Nherf1, Cdr2l, Mrpl58, Jpt1, Gga3, Mrps7, Mif4gd, Gm11704, Tmem94,
Llgl2, Myo15b, H3f3b, Mrpl38, Fbf1, Evpl, Ubald2, Snhg20, ENSMUSG00000088529, Mir6516, Septin9, Birc5, ENSMUSG00000085434, Tha1, Rnf213, Rptor, Cep131, Tepsin, Ndufaf8, Oxld1, Ccdc137, Arhgdia, ENSMUSG00000102881, Sirt7, Mir6936,
Notum, Cenpx, Lrrc45, Foxk2, Fn3krp, Zfp750, Gm26520, Efr3b, Adcy3, Ncoa1, Sf3b6, Ubxn2a, Atad2b, Slc7a15, Matn3, Wdr35, Ddx1, Nbas, Lratd1, Trib2, ENSMUSG00000097580, ENSMUSG00000105567, Kcnf1, ENSMUSG00000069755, 3110053B16Rik,
Adam17, Gm49586, Grhl1, Mboat2, 2900060N12Rik, Cmpk2, Pxdn, Lamb1, Cbll1, Gm29541, Dus4l, Cog5, Ccdc71l, F730043M19Rik, Twist1, Tspan13, Etv1, Gm47375, Pnpla8, Gm47096, Nubpl, Gm47552, Sptssa, Eapp, ENSMUSG00000096349,
Snx6, Baz1a, Gm20403, Nfkbia, Ralgapa1, ENSMUSG00000046747, ENSMUSG00000092949, Brms1l, Pax9, Slc25a21, Sec23a, Gemin2, Gm22973, Gm24233, Mis18bp1, Mgat2, Rpl36al, Klhdc2, ENSMUSG00000099250, ENSMUSG00000105145, ENSMUSG00000105398, Gm3086, Tmx1, ENSMUSG00000114028, Six1,
Mnat1, Cdc50b, 2210039B01Rik, ENSMUSG00000087700, Syne2, Hspa2, 4930426I24Rik, Churc1, Pals1, Atp6v1d, Eif2s1, Vti1b, ENSMUSG00000112545, Dcaf5, Exd2, Gm26796, Srsf5, ENSMUSG00000112880, Ttc9, Gm49654, Sipa1l1, Gm48242, Dpf3, Rbm25, Numb,
Riox1, Gm26571, Acot6, Ptgr2, Ltbp2, Fcf1, Arel1, Ylpm1, Eif2b2, Mlh3, Gm47863, Gpatch2l, Esrrb, ENSMUSG00000098423, Gm8504, Slirp, ENSMUSG00000079036, Snw1, Dio2, Gm26512, ENSMUSG00000086689, Flrt2, Ptpn21, Eml5, Ttc8,
Gm47116, Gm26839, Tc2n, Fbln5, Trip11, ENSMUSG00000093579, Cpsf2, Ndufb1, Lgmn, Ddx24, Serpina1a, Serpina11, Serpina3m, Gsc, ENSMUSG00000114826, Dicer1, Gm28875, Ak7, Eml1, Evl, Gm16596, Gm27528, Gm3379, Zfp839, ENSMUSG00000097081,
Klc1, Xrcc3, Nudt14, ENSMUSG00000097476, ENSMUSG00000102765, Itgb8, Klf6, Gm8725, Wdr37, Chrm3, Heatr1, Ero1b, Psma2, Mrpl32, Gli3, ENSMUSG00000097806, Pgbd1, ENSMUSG00000085788, Zscan26, H4c17, H4c18, Prss16, Zfp322a, Abt1, ENSMUSG00000104750,
H3c8, H4c6, H1f4, H2bc4, H2ac6, ENSMUSG00000104997, H4c3, H1f2, H4c1, Carmil1, Gm23340, Nrsn1, ENSMUSG00000113216, Sox4, Mboat1, Uqcrfs1, Exoc2, ENSMUSG00000056257, A530084C06Rik, Foxf2, 1700018A04Rik, ENSMUSG00000098266, Foxc1, Serpinb6a, 1110046J04Rik,
4930447K03Rik, Tubb2b, Gm47150, Fam50b, Gm48703, ENSMUSG00000100932, Gm47348, Gm47352, Gm47316, Tmem14c, Nedd9, ENSMUSG00000114585, Gm33489, Gm47781, Gm34276, Mylip, 5033430I15Rik, Atxn1, Fam8a1, Kif13a, Phf2, ENSMUSG00000086889, Ippk, Fbxw17, Sema4d,
Diras2, Ror2, ENSMUSG00000089341, Thoc3, Faf2, Zfp346, Grk6, Prr7, Dbn1, Dok3, Caml, Txndc15, Pitx1, Gkap1, Qng1, Ntrk2, Isca1, ENSMUSG00000089875, Tut7, ENSMUSG00000114354, Gm3325, Fbp1, Mir27b, Mir23b, Mir3074-1,
Mir24-1, Slc35d2, Habp4, Prxl2c, ENSMUSG00000110393, Zfp712, ENSMUSG00000114516, Gm28557, Zfp595, Zfp874a, Gm38307, Gm48894, Zfp85, Zfp493, Zfp273, Mir466f-4, Lpcat1, Gm5626, Ell2, ENSMUSG00000114125, Mctp1, Slf1, 2210408I21Rik, Arb2a, Nr2f1

Transcription factor: Arntl (basic helix-loop-helix ARNT like 1)
